Stroke
Homo sapiens, Harmonizome dataset DisGeNET Gene-Phenotype Associations

A sudden, nonconvulsive loss of neurologic function due to an ischemic or hemorrhagic intracranial vascular event. In general, cerebrovascular accidents are classified by anatomic location in the brain, vascular distribution, etiology, age of the affected individual, and hemorrhagic vs. nonhemorrhagic nature. (From Adams et al., Principles of Neurology, 6th ed, pp777-810). A group of pathological conditions characterized by sudden, non-convulsive loss of neurological function due to BRAIN ISCHEMIA or INTRACRANIAL HEMORRHAGES. Stroke is classified by the type of tissue NECROSIS, such as the anatomic location, vasculature involved, etiology, age of the affected individual, and hemorrhagic vs. non-hemorrhagic nature. (From Adams et al., Principles of Neurology, 6th ed, pp777-810)|A sudden, nonconvulsive loss of neurologic function due to an ischemic or hemorrhagic intracranial vascular event. In general, cerebrovascular accidents are classified by anatomic location in the brain, vascular distribution, etiology, age of the affected individual, and hemorrhagic vs. nonhemorrhagic nature (MeSH).|A sudden loss of neurological function secondary to hemorrhage or ischemia in the brain parenchyma due to a vascular event.|Tissue NECROSIS in any area of the brain, including the CEREBRAL HEMISPHERES, the CEREBELLUM, and the BRAIN STEM. Brain infarction is the result of a cascade of events initiated by inadequate blood flow through the brain that is followed by HYPOXIA and HYPOGLYCEMIA in brain tissue. Damage may be temporary, permanent, selective or pan-necrosis. (Experimental Factor Ontology, EFO_0000712)

Link: https://www.disgenet.org/browser/0/1/0/C1857287
Set type: phenotype
Association: gene-phenotype associations curated from genetic association studies
Measurement: genetic association by data aggregation from genome-wide association and other genetic association studies

Genes (17):
ATP1A3, CACNA1A, COL4A1, DPM3, MT-CO1, MT-CO2, MT-CO3, MT-CYB, MT-ND1, MT-ND4, MT-ND5, MT-ND6, PMM2, PRNP, RFT1, TTR, WFS1
